Gene list: Cystathioninuria ORPHA:212
Species: Homo sapiens
Database: Enrichr library Orphanet Augmented 2021
Set type: genes associated with a disease
Resource: http://www.orphadata.org/

Genes (101):
- ACAT1 (acetyl-CoA acetyltransferase 1)
- ALDH1B1 (aldehyde dehydrogenase 1 family member B1)
- AUNIP (aurora kinase A and ninein interacting protein)
- BOLA3 (bolA family member 3)
- BRIX1 (biogenesis of ribosomes BRX1)
- CCDC150 (coiled-coil domain containing 150)
- CCNB1IP1 (cyclin B1 interacting protein 1)
- CDC25A (cell division cycle 25A)
- CDC6 (cell division cycle 6)
- CENPN (centromere protein N)
- CHAC1 (ChaC glutathione specific gamma-glutamylcyclotransferase 1)
- CHEK1 (checkpoint kinase 1)
- CKS1B (CDC28 protein kinase regulatory subunit 1B)
- COA7 (cytochrome c oxidase assembly factor 7)
- COQ3 (coenzyme Q3, methyltransferase)
- CPS1 (carbamoyl-phosphate synthase 1)
- CTH (cystathionine gamma-lyase)
- CTPS1 (CTP synthase 1)
- CYP51A1 (cytochrome P450 family 51 subfamily A member 1)
- DEPDC4 (DEP domain containing 4)
- DONSON (DNA replication fork stabilization factor DONSON)
- DSCC1 (DNA replication and sister chromatid cohesion 1)
- EBNA1BP2 (EBNA1 binding protein 2)
- EEF1E1 (eukaryotic translation elongation factor 1 epsilon 1)
- FARSB (phenylalanyl-tRNA synthetase subunit beta)
- FBXO22 (F-box protein 22)
- GARS1 (glycyl-tRNA synthetase 1)
- GART (phosphoribosylglycinamide formyltransferase, phosphoribosylglycinamide synthetase, phosphoribosylaminoimidazole synthetase)
- GCSH (glycine cleavage system protein H)
- GLO1 (glyoxalase I)
- GMNN (geminin DNA replication inhibitor)
- GNL3 (G protein nucleolar 3)
- GNPNAT1 (glucosamine-phosphate N-acetyltransferase 1)
- GOT1 (glutamic-oxaloacetic transaminase 1)
- GOT2 (glutamic-oxaloacetic transaminase 2)
- GSTCD (glutathione S-transferase C-terminal domain containing)
- GTPBP4 (GTP binding protein 4)
- HSD17B6 (hydroxysteroid 17-beta dehydrogenase 6)
- HSPA9 (heat shock protein family A (Hsp70) member 9)
- HSPD1 (heat shock protein family D (Hsp60) member 1)
- HSPE1 (heat shock protein family E (Hsp10) member 1)
- IARS1 (isoleucyl-tRNA synthetase 1)
- INHBC (inhibin subunit beta C)
- INHBE (inhibin subunit beta E)
- IPO5 (importin 5)
- KLHL23 (kelch like family member 23)
- LARP4 (La ribonucleoprotein 4)
- MAD2L1 (mitotic arrest deficient 2 like 1)
- METTL2A (methyltransferase 2A, tRNA N3-cytidine)
- MIX23 (mitochondrial matrix import factor 23)
- MND1 (meiotic nuclear divisions 1)
- MOCOS (molybdenum cofactor sulfurase)
- MRPL3 (mitochondrial ribosomal protein L3)
- MRPL37 (mitochondrial ribosomal protein L37)
- MRPS22 (mitochondrial ribosomal protein S22)
- MTFR1 (mitochondrial fission regulator 1)
- MTHFD1 (methylenetetrahydrofolate dehydrogenase, cyclohydrolase and formyltetrahydrofolate synthetase 1)
- NARS2 (asparaginyl-tRNA synthetase 2, mitochondrial)
- NME1 (NME/NM23 nucleoside diphosphate kinase 1)
- NPM1 (nucleophosmin 1)
- NUDT15 (nudix hydrolase 15)
- NUP35 (nucleoporin 35)
- OGFOD1 (2-oxoglutarate and iron dependent oxygenase domain containing 1)
- OLA1 (Obg like ATPase 1)
- ONECUT2 (one cut homeobox 2)
- PAICS (phosphoribosylaminoimidazole carboxylase and phosphoribosylaminoimidazolesuccinocarboxamide synthase)
- PANK1 (pantothenate kinase 1)
- PCCB (propionyl-CoA carboxylase subunit beta)
- PCGF6 (polycomb group ring finger 6)
- PNPLA3 (patatin like domain 3, 1-acylglycerol-3-phosphate O-acyltransferase)
- PPAT (phosphoribosyl pyrophosphate amidotransferase)
- PSAT1 (phosphoserine aminotransferase 1)
- PSMD14 (proteasome 26S subunit, non-ATPase 14)
- PSMG1 (proteasome assembly chaperone 1)
- PSPH (phosphoserine phosphatase)
- PUS7 (pseudouridine synthase 7)
- RAD54B (RAD54 homolog B)
- RFC5 (replication factor C subunit 5)
- RIDA (reactive intermediate imine deaminase A)
- RPF2 (ribosome production factor 2 homolog)
- SFXN1 (sideroflexin 1)
- SHMT2 (serine hydroxymethyltransferase 2)
- SLC16A1 (solute carrier family 16 member 1)
- SLC25A13 (solute carrier family 25 member 13)
- SLC25A15 (solute carrier family 25 member 15)
- SLC39A14 (solute carrier family 39 member 14)
- SLIRP (SRA stem-loop interacting RNA binding protein)
- SUPV3L1 (Suv3 like RNA helicase)
- TARS1 (threonyl-tRNA synthetase 1)
- TCP1 (t-complex 1)
- TIMM8A (translocase of inner mitochondrial membrane 8A)
- TIPIN (TIMELESS interacting protein)
- TMEM135 (transmembrane protein 135)
- TMEM97 (transmembrane protein 97)
- UMPS (uridine monophosphate synthetase)
- WDR12 (WD repeat domain 12)
- WDR3 (WD repeat domain 3)
- XPOT (exportin for tRNA)
- XYLB (xylulokinase)
- YARS1 (tyrosyl-tRNA synthetase 1)
- ZNF887P (zinc finger protein 887, pseudogene)
